Organism: Homo sapiens
Source: Enrichr library Rummagene signatures
Set type: gene sets mined from supplementary tables of open-access papers
Resource: https://rummagene.com/

Labelled up (43):
- AP3D1 (adaptor related protein complex 3 subunit delta 1)
- APBA1 (amyloid beta precursor protein binding family A member 1)
- APLP2 (amyloid beta precursor like protein 2)
- APOE (apolipoprotein E)
- APP (amyloid beta precursor protein)
- ATP6V1A (ATPase H+ transporting V1 subunit A)
- ATP6V1H (ATPase H+ transporting V1 subunit H)
- BIN1 (bridging integrator 1)
- CADPS (calcium dependent secretion activator)
- CADPS2 (calcium dependent secretion activator 2)
- CLTB (clathrin light chain B)
- CLU (clusterin)
- CNR1 (cannabinoid receptor 1)
- CPLX3 (complexin 3)
- CTSD (cathepsin D)
- DMXL2 (Dmx like 2)
- DNAJC6 (DnaJ heat shock protein family (Hsp40) member C6)
- DNM1L (dynamin 1L)
- DNM3 (dynamin 3)
- DPYSL3 (dihydropyrimidinase like 3)
- EEA1 (early endosome antigen 1)
- EHD1 (EH domain containing 1)
- HSP90AA1 (heat shock protein 90 alpha family class A member 1)
- HSP90AA4P (heat shock protein 90 alpha family class A member 4, pseudogene)
- KCNA4 (potassium voltage-gated channel subfamily A member 4)
- KIF5C (kinesin family member 5C)
- MAP2 (microtubule associated protein 2)
- MAPK1 (mitogen-activated protein kinase 1)
- NCSTN (nicastrin)
- OGT (O-linked N-acetylglucosamine (GlcNAc) transferase)
- PACSIN1 (protein kinase C and casein kinase substrate in neurons 1)
- PSEN1 (presenilin 1)
- RGS14 (regulator of G protein signaling 14)
- ROGDI (rogdi atypical leucine zipper)
- SLC18A1 (solute carrier family 18 member A1)
- SNAP47 (synaptosome associated protein 47)
- SNCB (synuclein beta)
- SYN3 (synapsin III)
- SYNJ1 (synaptojanin 1)
- TNC (tenascin C)
- TUFM (Tu translation elongation factor, mitochondrial)
- VPS35 (VPS35 retromer complex component)
- WDR7 (WD repeat domain 7)

Set: PMC9733344-13195 2022 1127 MOESM21 ESM.xlsx-SYNGO Up Input List-Gene Hgnc Id
Study: PMC9733344
